undecaprenyl-phosphate 4-deoxy-4-formamido-L-arabinose transferase activity
Pseudomonas aeruginosa PAO1, Gene Ontology annotations

Catalysis of the reaction: UDP-4-deoxy-4-formamido-beta-L-arabinopyranose + ditrans,octacis-undecaprenyl phosphate = UDP + 4-deoxy-4-formamido-alpha-L-arabinopyranosyl ditrans,octacis-undecaprenyl phosphate.

Identifier: GO:0099621
Synonyms: Ara4FN transferase activity; undecaprenyl phosphate-L-Ara4FN transferase activity; undecaprenyl-phosphate Ara4FN transferase activity
Parent terms: is a pentosyltransferase activity
Aspect: molecular function
Evidence codes: IBA biological aspect of ancestor; IEA electronic annotation

Genes annotated directly (1):
- arnC (undecaprenyl-phosphate 4-deoxy-4-formamido-L-arabinose transferase): enables, IEA; IBA
